Organism: Gallus gallus
Source: miEAA, GO Annotations indirect mature

microRNAs (1):
- gga-miR-16-5p

microRNA set: protein heterodimerization activity (GO:0046982)
